Compound: Benfuracarb
Species: Homo sapiens
Database: DSigDB
Evidence: PubChem bioassay activity

Targets (2):
- AR (androgen receptor): Potency 0.4897 uM; Ratio Potency (uM) 41.9981 uM; Potency 48.9662 uM
- PPARG (peroxisome proliferator activated receptor gamma)
